deacetylate
Homo sapiens, Harmonizome dataset GeneRIF Biological Term Annotations

Set type: biological term
Association: gene-biological term associations from literature-supported statements describing functions of genes
Measurement: association by literature curation

Genes (10):
- PROM1 (prominin 1)
- MDM2 (MDM2 proto-oncogene)
- DDB1 (damage specific DNA binding protein 1)
- HDAC1 (histone deacetylase 1)
- SIRT1 (sirtuin 1)
- EWSR1 (EWS RNA binding protein 1)
- TP53 (tumor protein p53)
- HIPK2 (homeodomain interacting protein kinase 2)
- DDB2 (damage specific DNA binding protein 2)
- BCL2 (BCL2 apoptosis regulator)
